Triticum mosaic virus United States/U06-123/2006: curated Gene Ontology annotations
Source: UniProt-GOA
Evidence codes: ISS sequence or structural similarity

host cell cytoplasmic vesicle (cellular component, GO:0044161)
- A4KZ49 (Genome polyprotein): located in, ISS
